Organism: Mus musculus
Source: ChIP-Atlas target genes
Method: ChIP-seq peaks within 1 kb of the transcription start site, averaged over public experiments; at most 1,000 genes are listed

Genes ranked by mean peak score (1000):
Oasl1, Asmt, Clcn4, Spop, Sfi1, Plekhg4, Zcwpw1, Mepce, Kdm3a, Vmn2r4, Erdr1x, Micu2, Brf2, Magohb, Hdac2, Meiosin, Sugct, Mplkip, Zfp280d, Mkrn3, Yy2, Eif5a2, Smarca5, Otud6b, Sox30,
Ndufb3, Hycc2, Stag3, Gpc2, Stk31, Cmc1, Smap1, Aip, Ptprs, Cc2d1a, Brme1, Dux, Tex12, Mis18bp1, Trnt1, Spata22, Zfp560, Mplkipl1, Tex19.1, Rbm46, Ap1g1, Dhx36, Nr3c1, Rnf216, Rnf130,
Rgcc, Tle7, Mei1, Dhx40, Ctnnd1, Btbd18, Parp11, Neto2, Ddx4, Gtpbp10, Spo11, Top6bl, Zranb2, Uqcc2, Dazl, Smc1b, Mael, Acad9, Hormad1, Slc33a1, Mrpl16, Nuf2, Fmnl3, Smim10l1, Tdrd12,
Sycp2, Meioc, Zfp707, Kbtbd6, Gm17266, Xkr6, Atf7ip, Lipe, Iho1, Tsnax, Itgb3bp, Efcab7, Mfap2, Rnf212b, Ccdc158, Hint3, Ttyh3, Caap1, Hsf5, Rad54l2, Ciart, Tdrkh, Lypd4, Dmrtc2, Boll,
Kbtbd7, Oscar, Obi1, Ndufa3, Podxl2, Fut2b, Trim52, E2f6, Zfp770, Nat8f2, Mov10l1, Atp9b, Adad2, Retreg2, Cnppd1, Tdrd1, Btbd8, Pabpc6, Zpbp2, Wdr36, Cetn3, Ube2q1, Gtf3c3, Klhl20, Naf1,
Ddx1, Rasef, Coa3, Cntd1, Serf1, Slc25a31, Chordc1, Anapc10, Abce1, Dnajb3, Wsb1, Pdss1, Gm10406, Iftap, Jpt1, Syce1, Ppwd1, Cenpk, Kbtbd12, Slc39a10, Champ1, Taf13, Phf20l1, Sdhaf3, Ppip5k2,
Gin1, Rrs1, Ddx19b, Igfbp3, Zbtb18, Mrpl44, Agbl3, Gtsf1, Gpr176, Cpeb1, Med23, Gpcpd1, Zfp606, Klf14, Henmt1, Spmip4, Nuak2, Exd1, Chp1, Rnf212, Alkbh3, Mbip, Rfwd3, Gpatch8, Gtf2f2,
Dpy19l4, Tcte3, Ppp1r3d, Dynlt2a2, Ermardl1, Dynlt2a3, Fam217b, Dars2, Zranb1, Zfyve16, Rabl6, Mesp2, Piwil2, Ugp2, Igf2r, Neu3, Mtx3, Gm3667, Tmem70, Atf4, Trim44, Ercc6, Mettl14, Zfp623, Mlf1,
Cops8, Cenpw, Ptpdc1, Kctd5, Zbtb40, Zfp438, Ccar2, Sspn, Tcfl5, Arhgef25, Zdhhc6, Vti1a, Ivns1abp, Sycp1, Slc9a1, Bspry, Tcam1, Tma16, Fzd3, Stpg2, Majin, Mdh1b, Fastkd2, Mllt1, D1Pas1,
Shcbp1l, Cntln, Uhmk1, Stk16, Glb1l, Fam174a, Rab8a, Mrps33, Bod1, Rrm1, Hoxd1, Tmtc3, Cep290, Vps16, Pced1a, Usp47, Paqr9, Tmed3, Pwp1, 4930447C04Rik, 2900026A02Rik, Got2, Gnaz, Rlf, Tssk6,
Ndufa13, Lonrf1, Gdpd1, Ctnna3, Terb1, Ppp1r11, Fam227b, Dtwd1, Ddx43, Fkbp6, Nat10, Ints10, Lrif1, Ssbp1, Pacrgl, Mrpl3, Atp6v1h, Mkrn2, Hemk2, Mff, Psmf1, Gan, C330018D20Rik, Kdm4c, Zmpste24,
Nabp1, Med31, 4930563E22Rik, Zfp11, Tbccd1, Sec13, Nudt9, Dnajb11, Cdip1, Ppil4, Dbr1, 1700018B08Rik, Gorab, Rps6ka5, Zfp385b, Igfbp4, Rmdn1, Pramel12, Cdc16, Abcc12, Mga, Ddost, Rpl37a, Prr23a2, Cnot10,
Anapc11, Alyref, Rgs2, Naxe, Mrps31, Arb2a, Ift56, Prr19, Nvl, Brdt, Cep20, Pramel1, Gtf2b, Polr1has, Polr1h, Fra10ac1, Cstpp1, Vamp9, Ssbp4, Etfbkmt, Cwf19l2, Hook1, Dpep3, Ptp4a1, Fahd2a,
Tars2, Nat8f4, Mycbp2, Ermard, Wbp2nl, Cldn34c1, Ap3m2, Tyw5, Maip1, Fer, Tbc1d7, Rhbdd1, Trip4, Ldah, Ccdc91, Rnf141, Slc15a4, Akap11, Slc9b1, Dolpp1, C1d, Ttc17, Atg16l1, Ermardl2, Rpp14,
Htd2, Atp6v1e1, Bglap3, 1700003F12Rik, Tex19.2, Nudt15, Agk, Psmg2, Cep76, Zfp988, Dcp1a, Atl2, Usp38, Rbm44, Calhm6, Thoc1, Tasor2, H3c7, H2bc9, Cyb5b, Emc7, Cyp21a1, Cstf2t, Sycp3, Gpbp1,
Phf7, Slc71a2, Bap1, Trappc10, Mrpl21, Mfsd1, Lrrc45, Ighmbp2, Cenpx, A430005L14Rik, Stx17, Zpbp, Cenpe, Snrnp27, Nsun3, Brinp2, Serinc1, Pogk, Matcap1, Abca16, Tusc1, Rheb, Nufip1, Gpalpp1, Gne,
Ggct, Ankrd31, Mettl13, Mns1, Stx4a, Pik3c3, Ece1, Tram1l1, Fut10, Fdxacb1, Drg2, Cox16, Cfap68, Zpr1, Pyurf, Lancl1, Gcfc2, Zfp991, Ier5, Gpr150, Dcaf10, Zmym6, Xtbd1, Zfp984, Foxp2,
Fam135a, Rab33b, Mecr, Nmnat1, Pals1, Lzic, Dus1l, 6820408C15Rik, Wdr11, Vamp1, Shcbp1, Pemt, Pbx3, Dnajb9, Bmp2k, Zfp998, Lrrc36, Kctd19, Arl6ip1, Pom121, Kctd9, Eif3f, Cdca2, Btbd9, Nrxn1,
Cnih3, Usp1, Prrg2, Nosip, Arid4a, Tyw1, Trim68, Trim59, Sbds, Prrc2a, Hoga1, Eprs1, Chd2, Nedd1, Gpr180, Ddx52, Zfp622, Scfd1, Syce2, Pigc, Med4, 4930558K02Rik, Psmg3, Crebzf, Pnpo,
Pdzrn3, Ska1, Rpl10l, Mnat1, Ddx10, Ddah1, Tram1, Coq2, Cltc, Mtmr10, Zfp72, Tpp2, Mettl9, Elovl4, Cabyr, Kcnj10, Zkscan2, Kdm3b, Fbxo33, Rnf185, Pex2, Hspa4l, Fut8, Cacnb2, Ap3s2,
Ankrd13c, Tmem242, Rnf17, Rap2a, Hemk1, Bms1, Pgcka1, Zfp800, Ska2, Prr11, Zfp985, Ruvbl1, Usp40, Topaz1, Nbea, Meiob, Gpat2, Odad1, 1700028K03Rik, Gm2237, Nup133, Nrip3, Tnpo3, Recql, Golt1b,
Gins3, Cpsf1, Cmss1, Ahi1, Tdrd9, Ddx18, Pot1a, Srsf7, Slc39a3, Prdm2, Cog6, Acbd6, Sae1, Guf1, Wdr38, Trpm1, Togaram1, Papolb, Mbtps2, Lrrc10b, Tesmin, Hapln2, Dlgap2, Tor1aip2, Rap1gds1,
Fkbp5, Nsfl1c, Stk38l, Hps5, Gtf2h1, Letm2, AI429214, Utp23, Slc25a4, Htr5b, Pef1, Ascc3, Grm8, Xrcc2, Fancd2, Emc3, Ppil3, Nif3l1, Jagn1, Snca, Rad54l, Hmgn3, Ezh2, Ubb, Cops7a,
Cdca7l, Ubxn2b, Nptx2, Mettl4, H2bc1, H2ac1, Tmem138, Plagl1, Gm7972, Cyb561a3, Vta1, Heatr6, Cog2, Cep83, Trank1, Tatdn3, Nsl1, Nol8, Macrod2, Cenpp, Rpe, Pacsin2, Zfp677, Srp19, Zfp408,
Wdr37, Ndufaf4, Zfp422, Zfp287, Uba5, Trp53rkb, Tom1l1, Pbk, Cyp46a1, Acad11, Terb2, Taf1a, Patl2, Mcrip1, Cenpu, Agfg2, Acsf3, Poc5, Rab24, Prelid1, Coq8a, Calm1, Foxn2, Abl2, Usp8,
Ubac2, Gdi2, Dnttip2, Bcl7b, Tmx4, Hjurp, Ankrd33, A730008H23Rik, Zfp869, Gstk1, Fnta, Cr1l, Spesp1, Sil1, Crtap, Arl8b, Akr1b1, Mrpl30, Mitd1, Cgas, Arsb, Lrriq3, Fpgt, Mrpl39, Pou2f1,
Adnp2, Tpr, Rfx3, Odr4, Lhpp, Dhodh, Ccdc85c, Arpc3, Rubcn, Fyttd1, Ccdc57, Rprm, Etv2, Zfp994, Susd1, Osbpl5, Scmh1, Pla2g12a, Actr10, Opa1, Nup214, Ndufs1, Mzt2, Eif5a, Eef1b2,
Cdadc1, Zfp334, Rnf157, Pus10, Kdm8, Cdk5rap3, Psmc2, Fem1al, Dnajc2, Ctsc, Sap25, Nf2, Kdm5a, 4930453N24Rik, Trim62, Lonrf2, Kif15, Ap4e1, 1110059G10Rik, Naa11, Mterf1b, Erlin2, Zfp217, Stil, Sf3a3,
Gk5, Gas2, Fancf, 2210016L21Rik, Zfp956, Vps4b, Slc6a16, Zfp120, Ptpn20, Rnf166, Magoh, Depdc1a, Ctu2, Atp2b4, Zfp64, Caprin2, Ythdf2, Mterf4, Taf8, Srf, Nudcd3, Cntrl, Fsip1, Zscan18, Wwp1,
Pdcd7, Cops4, Chchd2, Tmem106b, Cstf1, Cmtr2, Clptm1l, Aurka, Sgo2a, Ccdc71, Ss18l2, Gm4779, Efcab6, Dus4l, Cog5, 8030474K03Rik, Wdhd1, Socs4, Scly, Fam174b, Dnajc24, Aasdh, Them4, Mtx2, Mfap1b,
Zfp981, Snrpd1, Dhrs13, Ybx3, Tpgs2, Sirt6, Scg3, AW554918, Timm8a2, Tfg, Rexo4, Pdcl, Lrrc32, Fam171b, Arid3b, Rasd2, Oxct2b, Mgat5, H3f4, Gm9805, Cast, Txnl4b, Tktl2, Haspin, Gm3752,
Dhx38, Ydjc, Nap1l5, Gm7072, Ccdc116, Adad1, Slc25a42, Sgpp1, Epb41, Cep15, Ino80b, Get1, Ccdc166, Tmem109, Slc2a12, Pnldc1, Nefh, Hsf2bp, Atl3, Ap1b1, Adcy7, Tdrd5, Pls1, Mcoln1, Errfi1,
Rmp24, St6galnac1, Pcbp3, Fam221a, Smc5, Ddx19a, Zmat3, Nup210l, Msh4, Gnas, Cracdl, Ranbp2, Mrps30, Mical3, Dbn1, Cox18, Cep295, Sf3b1, Khdrbs2, Fyco1, Cep41, Arhgap11a, Sike1, Dgkh, Tmem222,
Timm9, Prr23a1, 2700049A03Rik, Supt7l, Slc4a1ap, Rps26, Rnf40, Polr3b, Nasp, Fam111a, Cfap119, Zfp948, Zfp820, Vash2, Trp53rka, Slc26a2, Prkar2b, Prkacb, Mthfsl, Klhdc4, Hsf2, Gm1070, Dnajc27, Esyt2, Tmem267,
Tmem185b, Spopl, Psme3, Plk2, Fam3c, Ccdc71l, Wipf1, Them6, Rbm34, Mob1a, Aga, Acat1, Spata31e2, Msl3l2, Hoxa4, Dmap1, Clcn3, Rraga, Gm14393, Ercc6l2, Btg1, Bin2, B230219D22Rik, Ankrd53, Tsen15,
Tcerg1, Snx5, Slc38a9, Rrp15, Pon2, Ndc80, Mgme1, Focad, Zfp647, Kctd1, Ckap5, Bicd1, Zfp995, Stat1, Rbm28, Mccc2, Arl15, Nt5el, Gpc3, Cxxc4, Trpm7, Lipo2, Hexa, Vsnl1, U2surp,
Pex3, Pebp1, Kcnb1, Hyal2, Dld, Adat2, Crbn, Selenos, Rbm8a, Dnm1l, Diaph3, Atg7, Mtpn, Gabrb1, Gabra4, Foxred2, Ccdc181, Osbp, Mrpl1, Mfsd8, Zfp94, Taco1, Stx16, Sorbs2, Disp1,
Dguok, Cpe, Trim28, Ppp1r36, Mtg1, Zfp980, Rfxap, Rab3gap1, Agpat5, Fh1, Adnp, Taok2, Mrs2, Mettl18, Bche, BC055324, Ift122, Herc2, Srp9, Krtap9-1, Inava, Gm3636, Capstert, Slc25a15, Nup54,
Inpp5f, Dgat2, Zfp947, Tmem132a, Ptpn21, Paip2b, Man2c1, Ciita, Wdr4, Oxct2a, Fyn, Tgfbrap1, Lclat1, Gsto2, AI597479, Tmem250, Egf, Dnah8, Slc7a6, Psmd6, Pla2g5, Ift46, Ctxn1, Arhgap35, Ppm1k,
Slc67a2, Klhl28, Cnnm2, Atg5, Stag1, Dffb, Tsen54, Psmb2, Insr, Gm3500, Dio3, Cfap36, Caskin2, Aar2, Tnfaip3, Rnf6, Med6, Fbxw8, Ddx24, Actn2, Tmem68, Tmem120a, Tjp2, Tgs1, Sohlh2

Factor: Cbx1 (chromobox 1)
